ZFP92 (ZFP92 zinc finger protein)
Homo sapiens, ChEA3 tissue library, brain

Content: genes co-expressed with the factor in samples of this tissue

Co-expressed genes (300):
SCAMP1, TP53TG3D, MAL2, ABCB1, ZBTB45P1, RP11-588H23.5, RP11-506K19.1, RP11-215A19.2, KRTAP5-2, RP11-392E22.5, CADM3, OR3A3, RP11-403I13.4, CTD-2547E10.6, C11orf97, AF011889.5, FAM25A, RP11-351O2.2, LGALS9DP, RP11-788A1.1, UGT2A3, NLRP3P1, OOSP1, UGT2B17, OR2C3,
RFPL1, SNAPC5P1, RP11-486O13.5, RP11-382B18.5, RP5-944M2.4, RP11-20P5.2, RP11-192I24.1, RP11-403I13.9, OR6E1P, IGHG4, RP11-100G15.10, IDS, RPSAP35, C3orf85, PINK1, FRRS1L, SYT16, RNASE2, DUXAP8, RP11-885B4.2, AC055876.1, SAA2-SAA4, TP53TG3, RP1-73A14.1, PIK3R6,
XXBAC-BPG181B23.6, OGFRL1, RP4-809F18.1, TSSK1B, CD48, MBL3P, AC027682.1, OR5BK1P, AC007389.1, RP11-672F9.1, AL008723.1, IGHG2, SYT14P1, TRPC5OS, IFITM4P, PPP1R9B, AC213203.1, AC018755.18, ZNF705A, RAP1GAP2, GPR61, GRIFIN, LA16C-60H5.7, GABARAPL1, KCNC2,
OR5BT1P, RP11-369J21.13, RP3-465N24.5, CTD-2285G11.1, CDYL2, KHDRBS2, SMIM10L2A, GRM5, RP11-249L12.1, DEFB109B, AC005041.11, CEACAM20, AL590763.16, RP11-250H24.2, RP11-368M16.7, CD177P1, SEC16B, RP11-32B5.2, CLSTN2, ASCL5, RP11-69H7.2, ST3GAL1P1, SERGEF, PHF24, ENPP7P3,
GJB4, GLS, GLUD1P6, CLDN34, NEURL4, DMBT1, NKX2-2, RP11-496I2.5, RNASE3, SMIM10L2B, CLVS2, CA7, ALPI, AC068279.3, SPINK7, GPR79P, BMS1P7, SLC6A17, RP11-175I6.1, ACSM4, PVALEF, RP11-303G3.6, ATP2B2, KCNK4, PEX5L,
PRSS51, HSPA12A, SCN8A, KIAA1549L, AL589743.1, RASGRF1, ARRB1, AC097374.2, STXBP5, DEFB109A, RP1-172N19.1, VIPR1, VENTXP7, ZNF365, FOXD4L3, OR5AH1P, MMP12, IGLC1, NAP1L2, GUCY2C, KIAA0513, RPL23AP1, GABRG2, GPR158, RP11-959F10.4,
LYPD8, SCN1A, SNAP91, CCDC179, CFL1P8, GRAMD1B, LLNLF-187D8.1, COBL, RP1-85D24.2, TREML4, HTR5A, NSF, HLF, GS1-259H13.13, RP11-402P6.9, DIRAS2, KRT38, VPS11, PRODH2, ACSL6, DNAJC6, GABRA1, RUNDC3A, RP11-373A6.1, SV2B,
ATP2B3, PPP2R2C, MTURN, ITPR1, CCDC85A, SYN2, RAB3A, SLC12A5, KCNA2, RP11-495P10.10, RP11-343C2.9, GRIN2A, GAS7, IPCEF1, KCNB1, CALN1, SNAP25, SCN2A, RP11-1223D19.2, IQSEC3, SH3GL2, ADGRF5, DLGAP1, MYRIP, AC138028.1,
CSPG4P5, RP11-106M3.2, KCTD16, SLC60A1, PLCXD3, GPRASP1, NAPB, NEFL, SYP, ARHGEF25, HPCAL4, ST6GALNAC6, VSNL1, SCN2B, REG3A, KCNJ9, RCAN2, GABRB2, AC093724.2, CPLX2, NDRG4, ACSM5P1, REPS2, DYNC1I1, ADAM22,
LDLRAD4, GPR162, KCNQ5, NIPAL3, HCN1, DNM3, APBA1, RASGEF1A, MAP3K9, OGDHL, UNC13C, RP11-100G15.12, GABBR1, ANKRD62P1, AK5, PTK2B, NALCN, KCNK1, KLF9, TMEM139, OPCML, MEF2C, PRKACB, MFSD6, PREPL,
RASGRF2, CHRNB2, CYLC1, CAPN3, PDZK1P1, DDN, TRHDE, SPTB, RP11-301M17.1, SVOP, FRMPD4, CHN1, ARHGAP26, NBEAP3, AC023908.1, RP11-402G3.3, MADD, AMIGO1, PPP1R16B, BEND6, KRT13, JADE2, RAB6A, PACSIN1, CACNB4,
PPP3R1, NR3C2, CADM2, PI4KA, DPYS, GOLGA7B, RGS7, SYNGR1, SERPINI1, KRT6C, UNC13A, DNM1, PRKCE, LASP1NB, SLC6A1, INHCAP, RP11-84A14.6, FMO2, ST8SIA5, PDPK1, PSD3, STXBP1, RP11-403P17.5, NEGR1, FAM91A3P
